Organism: Homo sapiens
Source: Harmonizome dataset PFOCR Pathway Figure Associations 2023
Set type: pathway

Genes (12):
- FAS (Fas cell surface death receptor)
- G6PD (glucose-6-phosphate dehydrogenase)
- GLS (glutaminase)
- HK2 (hexokinase 2)
- IDH1 (isocitrate dehydrogenase (NADP(+)) 1)
- IDH2 (isocitrate dehydrogenase (NADP(+)) 2)
- LDHA (lactate dehydrogenase A)
- MYC (MYC proto-oncogene, bHLH transcription factor)
- PDK1 (pyruvate dehydrogenase kinase 1)
- PFKFB3 (6-phosphofructo-2-kinase/fructose-2,6-biphosphatase 3)
- TIGAR (TP53 induced glycolysis regulatory phosphatase)
- TKTL1 (transketolase like 1)

Gene set: PMC3118436__F2
Metabolic remodeling in cancer cells and regulation by signaling pathways involving oncogenes and tumor suppressor genes (Pathway Figure Optical Character Recognition, )
Study: PMC3118436
Link: https://pfocr.wikipathways.org/figures/PMC3118436__F2.html
